wide pore channel activity
Gallus gallus, Gene Ontology annotations

Enables the energy-independent facilitated diffusion of propanediol through a large pore, un-gated channel. Examples include gap junctions, which transport substances from one cell to another; and porins which transport substances in and out of bacteria, mitochondria and chloroplasts.

Identifier: GO:0022829
Synonyms: non-gated, wide pore channel activity
Parent terms: is a channel activity
Child terms with annotated genes: gap junction channel activity (18); porin activity (1); gap junction hemi-channel activity (4)
Aspect: molecular function
Evidence codes: IBA biological aspect of ancestor; IEA electronic annotation

Genes annotated directly (2):
- DFNA5 (DFNA5, deafness associated tumor suppressor): enables, IBA; IEA
- MPEG1 (macrophage expressed 1): enables, IEA

Genes annotated directly: enables, IBA (5):
- DFNB59 (deafness, autosomal recessive 59)
- PANX1 (pannexin 1)
- PANX2 (pannexin 2)
- PANX3 (pannexin 3)
- PRF1 (perforin 1)

Genes annotated directly: contributes to, IEA (4):
C8B, C6, C8A, C8G

Further genes annotated to more specific terms (18):
A0A8V0XSJ3, A0A8V0YZ36, BAK1, GJA1, GJA10, GJA3, GJA4, GJA5, GJA8, GJA9, GJB2, GJB5, GJB6, GJC2, GJC3, GJD4, LOC107049146, LOC428702
